# regulation of male germ cell proliferation (GO:2000254)

Organism: Homo sapiens
Source: miEAA, GO Annotations indirect mature

microRNAs (33):
hsa-miR-543 hsa-miR-3160-3p hsa-miR-6857-5p hsa-miR-8085 hsa-miR-450a-2-3p hsa-miR-3197 hsa-miR-29b-3p hsa-miR-3195 hsa-miR-1324 hsa-miR-5093 hsa-miR-939-5p hsa-miR-6731-5p hsa-miR-6825-5p hsa-miR-2110 hsa-miR-4665-3p hsa-miR-92a-1-5p hsa-miR-3150a-3p hsa-miR-6810-5p hsa-miR-29c-3p hsa-miR-1343-5p hsa-miR-3175 hsa-miR-6765-5p hsa-miR-302a-5p hsa-miR-218-5p hsa-miR-532-5p
hsa-miR-33a-5p hsa-miR-7160-5p hsa-miR-29a-3p hsa-miR-5192 hsa-miR-4649-3p hsa-miR-6763-5p hsa-miR-4733-3p hsa-miR-1197
